Organism: Homo sapiens
Source: MSigDB 2026.2.Hs, GO biological process

Members (42):
- DNAJC15 (DnaJ heat shock protein family (Hsp40) member C15)
- DNAJC19 (DnaJ heat shock protein family (Hsp40) member C19)
- DNLZ (DNL-type zinc finger)
- GRPEL1 (GrpE like 1, mitochondrial)
- GRPEL2 (GrpE like 2, mitochondrial)
- HSP90AA1 (heat shock protein 90 alpha family class A member 1)
- HSPA4 (heat shock protein family A (Hsp70) member 4)
- HSPA9 (heat shock protein family A (Hsp70) member 9)
- LONP2 (lon peptidase 2, peroxisomal)
- PAM16 (presequence translocase associated motor 16)
- PEX1 (peroxisomal biogenesis factor 1)
- PEX10 (peroxisomal biogenesis factor 10)
- PEX12 (peroxisomal biogenesis factor 12)
- PEX13 (peroxisomal biogenesis factor 13)
- PEX14 (peroxisomal biogenesis factor 14)
- PEX16 (peroxisomal biogenesis factor 16)
- PEX2 (peroxisomal biogenesis factor 2)
- PEX26 (peroxisomal biogenesis factor 26)
- PEX39 (peroxisomal biogenesis factor 39)
- PEX5 (peroxisomal biogenesis factor 5)
- PEX5L (peroxisomal biogenesis factor 5 like)
- PEX6 (peroxisomal biogenesis factor 6)
- PEX7 (peroxisomal biogenesis factor 7)
- ROMO1 (reactive oxygen species modulator 1)
- SAMM50 (SAMM50 sorting and assembly machinery component)
- TIMM17A (translocase of inner mitochondrial membrane 17A)
- TIMM17B (translocase of inner mitochondrial membrane 17B)
- TIMM21 (translocase of inner mitochondrial membrane 21)
- TIMM23 (translocase of inner mitochondrial membrane 23)
- TIMM23B (translocase of inner mitochondrial membrane 23 homolog B)
- TIMM44 (translocase of inner mitochondrial membrane 44)
- TIMM50 (translocase of inner mitochondrial membrane 50)
- TOMM20 (translocase of outer mitochondrial membrane 20)
- TOMM20L (translocase of outer mitochondrial membrane 20 like)
- TOMM22 (translocase of outer mitochondrial membrane 22)
- TOMM34 (translocase of outer mitochondrial membrane 34)
- TOMM40 (translocase of outer mitochondrial membrane 40)
- TOMM40L (translocase of outer mitochondrial membrane 40 like)
- TOMM7 (translocase of outer mitochondrial membrane 7)
- TOMM70 (translocase of outer mitochondrial membrane 70)
- TRIM37 (tripartite motif containing 37)
- USP9X (ubiquitin specific peptidase 9 X-linked)

Gene set: GOBP_PROTEIN_TRANSMEMBRANE_IMPORT_INTO_INTRACELLULAR_ORGANELLE
protein transmembrane import into intracellular organelle
Exact source: GO:0044743
